Organism: Mus musculus
Source: Alliance of Genome Resources disease annotations
Evidence codes: IEA electronic annotation

Associated genes (1):
- Sptlc1 (serine palmitoyltransferase, long chain base subunit 1): implicated via orthology, IEA based on LCB1 (Sce), SPTLC1 (Hsa), Spt-I (Dme)

Disease: hereditary sensory and autonomic neuropathy type 1A
A hereditary sensory and autonomic neuropathy type 1 characterized by onset of sensorimotor axonal neuropathy in the first or second decades of life that has material basis in heterozygous mutation in the SPTLC1 gene on chromosome 9q22.
Identifier: DOID:0070152
Synonyms: hereditary sensory and autonomic neuropathy, type IA; hereditary sensory and autonomic neuropathy type IA, severe; hereditary sensory and autonomic neuropathy type I, severe; hereditary sensory neuropathy type 1A; hereditary sensory neuropathy type IA; hereditary sensory radicular neuropathy, autosomal dominant, type 1A
Parent terms: is a hereditary sensory and autonomic neuropathy type 1
